Disease: autosomal recessive distal hereditary motor neuronopathy 10
Species: Mus musculus
Database: Alliance of Genome Resources disease annotations
Description: An autosomal recessive distal hereditary motor neuronopathy characterized by distal muscle weakness and atrophy predominantly affecting the lower limbs and resulting in gait abnormalities and that has material basis in homozygous or compound heterozygous mutation in the VRK1 gene on chromosome 14q32.
Identifier: DOID:0081429
Synonyms: distal hereditary motor neuropathy, autosomal recessive 10; HMNR10; VRK1-related motor neuron disease
Parent terms: is a autosomal recessive distal hereditary motor neuronopathy
Evidence codes: IEA electronic annotation

Associated genes (1):
- Vrk1 (vaccinia related kinase 1): implicated via orthology, IEA based on VRK1 (Hsa)
